# Microvascular Angina

Organism: Rattus norvegicus
Source: Rat Genome Database disease ontology annotations
Evidence codes: ISO sequence orthology

ANGINA PECTORIS or angina-like chest pain with a normal coronary arteriogram and positive EXERCISE TEST. The cause of the syndrome is unknown. While its recognition is of clinical importance, its prognosis is excellent. (Braunwald, Heart Disease, 4th ed, p1346; Jablonski Dictionary of Syndromes & Eponymic Diseases, 2d ed). It is different from METABOLIC SYNDROME X, a syndrome characterized by INSULIN RESISTANCE and HYPERINSULINEMIA, that has increased risk for cardiovascular disease.

Genes annotated directly (4):
- Bdkrb1 (bradykinin receptor B1): ISO PMID:17852785
- Bdkrb2 (bradykinin receptor B2): ISO PMID:17852785
- Mthfr (methylenetetrahydrofolate reductase): ISO from CTD PMID:17491230; ISO PMID:17491230
- Tnfrsf11b (TNF receptor superfamily member 11B): ISO PMID:15648548

Identifier: DOID:9008887
Synonyms: Angina Pectoris with Normal Coronary Arteriogram; Angina Syndrome X; Angina X Syndromes; Cardiac Syndrome X
Parent terms: is a Angina Pectoris
